# fatty acid oxidation (GO:0019395)

Organism: Caenorhabditis elegans
Source: WormEnrichr library GO Biological Process GeneRIF Predicted zscore
Set type: genes predicted for the term from their co-expression with genes already linked to it

Genes (200):
acds-10, ace-2, acox-3, acs-14, acs-17, acs-7, acy-3, ampd-1, apm-1, asd-2, atf-4, atgp-1, B0303.11, bam-2, bar-1, blmp-1, C03A3.2, C14A4.12, C18B2.5, C27H5.2, C34F6.10, camt-1, catp-1, catp-7, ccch-1,
ceeh-2, ceh-18, cest-26, clh-1, cpna-1, ctl-2, daf-22, deb-1, dec-7, dhs-18, dhs-28, dlk-1, dnbp-1, dnj-20, dyc-1, eff-1, egl-13, egl-15, egl-44, egl-8, eps-8, ets-4, ets-9, exc-5, exc-7,
F09F7.5, F13D11.4, F14B8.5, F14B8.6, F22E12.1, F25E2.3, F28C1.3, F32B5.6, F41C3.8, F43B10.1, F46G10.2, F46H5.7, F47G3.1, F49E2.2, F54D1.6, F58A6.1, fbxl-1, fkh-9, fos-1, fozi-1, frm-3, frm-7, fshr-1, gei-1, gid-2,
gly-6, gon-2, gpa-17, hda-4, hif-1, hir-1, hlh-11, hlh-30, hsp-25, ifb-2, ifbp-1, ifc-2, ifd-1, ifo-1, ifp-1, inx-13, inx-5, itx-1, jph-1, K02A6.3, K02C4.5, K03A11.5, kcc-2, kgb-1, kin-1,
kin-2, kin-29, klf-1, klp-4, kola-1, let-23, let-756, lfe-2, lim-9, lin-18, lonp-2, M04C3.1, mab-31, maph-1.1, math-26, math-3, mca-2, mdl-1, mef-2, mfsc-1, mlk-1, mmad-1, mrp-1, myrf-1, ncr-1,
ncs-2, ncx-2, nhr-14, nhr-27, nhr-3, nhr-45, nhr-97, nhx-4, nkb-3, nrfl-1, oac-46, pat-12, pde-4, pes-4, plc-1, plc-2, pmp-2, ppm-2, pqm-1, pqn-89, prmn-1, prx-13, R07E3.1, ras-1, ras-2,
rfip-1, rga-5, rig-6, rskn-2, saeg-1, scpl-1, sem-4, sfxn-5, sma-10, sma-5, sma-6, snf-3, soc-2, srr-4, syx-2, T01E8.1, T13H5.1, T19D12.2, T23F2.2, tag-343, tax-6, tep-1, tmem-24, tpa-1, tps-1,
trak-1, twk-8, txt-19, unc-14, unc-43, unc-49, unc-53, unc-82, unc-83, unc-96, unk-1, vhp-1, W05B5.1, W05F2.4, W06H8.6, wdr-62, Y102A11A.2, Y106G6H.1, Y32F6B.1, Y43E12A.2, Y44A6D.3, Y47G6A.5, ZC190.4, ZK470.2, zyx-1
